Organism: Homo sapiens
Source: CellMarker 2.0 (part 4 of 9)
Tissue: Fetal kidney
Condition: normal

Marker genes, continued:
- GSPT1: single-cell sequencing (PMID 30093597)
- GSS: single-cell sequencing (PMID 30093597)
- GSTK1: single-cell sequencing (PMID 30093597)
- GSTO1: single-cell sequencing (PMID 30093597)
- GSTP1: single-cell sequencing (PMID 30093597)
- GTF2A2: single-cell sequencing (PMID 30093597)
- GTF2B: single-cell sequencing (PMID 30093597)
- GTF2E2: single-cell sequencing (PMID 30093597)
- GTF2F1: single-cell sequencing (PMID 30093597)
- GTF2H1: single-cell sequencing (PMID 30093597)
- GTF2H5: single-cell sequencing (PMID 30093597)
- GTF2I: single-cell sequencing (PMID 30093597)
- GTF2IRD2B: single-cell sequencing (PMID 30093597)
- GTF3A: single-cell sequencing (PMID 30093597)
- GTF3C1: single-cell sequencing (PMID 30093597)
- GTF3C2: single-cell sequencing (PMID 30093597)
- GTF3C6: single-cell sequencing (PMID 30093597)
- GTPBP1 (GTP binding protein 1): single-cell sequencing (PMID 30093597)
- GTPBP4: single-cell sequencing (PMID 30093597)
- GTPBP6: single-cell sequencing (PMID 30093597)
- GTPBP8: single-cell sequencing (PMID 30093597)
- GUK1: single-cell sequencing (PMID 30093597)
- GUSB: single-cell sequencing (PMID 30093597)
- GXYLT1 (glucoside xylosyltransferase 1): single-cell sequencing (PMID 30093597)
- GYG1: single-cell sequencing (PMID 30093597)
- GYPC: single-cell sequencing (PMID 30093597)
- GZMA: single-cell sequencing (PMID 30093597)
- GZMB: experiment (PMID 30093597); single-cell sequencing (PMID 30093597)
- GZMH: single-cell sequencing (PMID 30093597)
- GZMK: single-cell sequencing (PMID 30093597)
- GZMM: single-cell sequencing (PMID 30093597)
- H1-10: reported as H1FX; single-cell sequencing (PMID 30093597)
- H1-2: reported as HIST1H1C; single-cell sequencing (PMID 30093597)
- H1-3: reported as HIST1H1D; single-cell sequencing (PMID 30093597)
- H1-4: reported as HIST1H1E; single-cell sequencing (PMID 30093597)
- H2AC20: reported as HIST2H2AC; single-cell sequencing (PMID 30093597)
- H2AC25: reported as HIST3H2A; single-cell sequencing (PMID 30093597)
- H2AJ (H2A.J histone): reported as H2AFJ; single-cell sequencing (PMID 30093597)
- H2AX: reported as H2AFX; single-cell sequencing (PMID 30093597)
- H2AZ1 (H2A.Z variant histone 1): reported as H2AFZ; single-cell sequencing (PMID 30093597)
- H2AZ2: reported as H2AFV; single-cell sequencing (PMID 30093597)
- H2BC5: reported as HIST1H2BG; single-cell sequencing (PMID 30093597)
- H2BC9: reported as HIST1H2BH; single-cell sequencing (PMID 30093597)
- H3-3A: reported as H3F3A; single-cell sequencing (PMID 30093597)
- H3-3B: reported as H3F3B; single-cell sequencing (PMID 30093597)
- H3-5: reported as H3F3C; single-cell sequencing (PMID 30093597)
- H4C11: reported as HIST1H4J; single-cell sequencing (PMID 30093597)
- H4C3: reported as HIST1H4C; single-cell sequencing (PMID 30093597)
- HACL1: single-cell sequencing (PMID 30093597)
- HADHA: single-cell sequencing (PMID 30093597)
- HADHB: single-cell sequencing (PMID 30093597)
- HARS1 (histidyl-tRNA synthetase 1): reported as HARS; single-cell sequencing (PMID 30093597)
- HAT1: single-cell sequencing (PMID 30093597)
- HAUS1: single-cell sequencing (PMID 30093597)
- HAUS7: single-cell sequencing (PMID 30093597)
- HAVCR2: single-cell sequencing (PMID 30093597)
- HAX1: single-cell sequencing (PMID 30093597)
- HBP1: single-cell sequencing (PMID 30093597)
- HBS1L: single-cell sequencing (PMID 30093597)
- HCG18: single-cell sequencing (PMID 30093597)
- HCLS1: single-cell sequencing (PMID 30093597)
- HCST: single-cell sequencing (PMID 30093597)
- HDAC1 (histone deacetylase 1): single-cell sequencing (PMID 30093597)
- HDAC10: single-cell sequencing (PMID 30093597)
- HDAC3: single-cell sequencing (PMID 30093597)
- HDAC7: single-cell sequencing (PMID 30093597)
- HDDC2: single-cell sequencing (PMID 30093597)
- HDHD2: single-cell sequencing (PMID 30093597)
- HDHD5: reported as CECR5; single-cell sequencing (PMID 30093597)
- HEATR1: single-cell sequencing (PMID 30093597)
- HECA: single-cell sequencing (PMID 30093597)
- HECTD1: single-cell sequencing (PMID 30093597)
- HEG1: single-cell sequencing (PMID 30093597)
- HELB (DNA helicase B): single-cell sequencing (PMID 30093597)
- HELLS (helicase, lymphoid specific): single-cell sequencing (PMID 30093597)
- HELZ: single-cell sequencing (PMID 30093597)
- HELZ2: single-cell sequencing (PMID 30093597)
- HEMK1: single-cell sequencing (PMID 30093597)
- HENMT1: single-cell sequencing (PMID 30093597)
- HERC2: single-cell sequencing (PMID 30093597)
- HERPUD1: single-cell sequencing (PMID 30093597)
- HERPUD2: single-cell sequencing (PMID 30093597)
- HEXA: single-cell sequencing (PMID 30093597)
- HEXIM1: single-cell sequencing (PMID 30093597)
- HFE: single-cell sequencing (PMID 30093597)
- HGH1 (HGH1 cochaperone): single-cell sequencing (PMID 30093597)
- HIGD1A: single-cell sequencing (PMID 30093597)
- HIGD2A: single-cell sequencing (PMID 30093597)
- HIKESHI: reported as C11orf73; single-cell sequencing (PMID 30093597)
- HINT1: single-cell sequencing (PMID 30093597)
- HINT2: single-cell sequencing (PMID 30093597)
- HIP1: single-cell sequencing (PMID 30093597)
- HIP1R: single-cell sequencing (PMID 30093597)
- HIVEP1: single-cell sequencing (PMID 30093597)
- HIVEP3: single-cell sequencing (PMID 30093597)
- HK1: single-cell sequencing (PMID 30093597)
- HLA-A: single-cell sequencing (PMID 30093597)
- HLA-B: single-cell sequencing (PMID 30093597)
- HLA-C: single-cell sequencing (PMID 30093597)
- HLA-E: single-cell sequencing (PMID 30093597)
- HLA-F: single-cell sequencing (PMID 30093597)
- HLA-G (major histocompatibility complex, class I, G): single-cell sequencing (PMID 30093597)
- HLTF (helicase like transcription factor): single-cell sequencing (PMID 30093597)
- HM13: single-cell sequencing (PMID 30093597)
- HMBOX1: single-cell sequencing (PMID 30093597)
- HMCES: single-cell sequencing (PMID 30093597)
- HMG20B: single-cell sequencing (PMID 30093597)
- HMGA1: single-cell sequencing (PMID 30093597)
- HMGB1: single-cell sequencing (PMID 30093597)
- HMGB2: single-cell sequencing (PMID 30093597)
- HMGCR: single-cell sequencing (PMID 30093597)
- HMGCS1: single-cell sequencing (PMID 30093597)
- HMGN1: single-cell sequencing (PMID 30093597)
- HMGN2: single-cell sequencing (PMID 30093597)
- HMGN3: single-cell sequencing (PMID 30093597)
- HMGXB4: single-cell sequencing (PMID 30093597)
- HMOX2: single-cell sequencing (PMID 30093597)
- HNRNPA0: single-cell sequencing (PMID 30093597)
- HNRNPA1: single-cell sequencing (PMID 30093597)
- HNRNPA1L2: single-cell sequencing (PMID 30093597)
- HNRNPA2B1: single-cell sequencing (PMID 30093597)
- HNRNPA3: single-cell sequencing (PMID 30093597)
- HNRNPAB: single-cell sequencing (PMID 30093597)
- HNRNPC: single-cell sequencing (PMID 30093597)
- HNRNPCL2: single-cell sequencing (PMID 30093597)
- HNRNPD: single-cell sequencing (PMID 30093597)
- HNRNPDL: single-cell sequencing (PMID 30093597)
- HNRNPF: single-cell sequencing (PMID 30093597)
- HNRNPH1: single-cell sequencing (PMID 30093597)
- HNRNPH2: single-cell sequencing (PMID 30093597)
- HNRNPH3: single-cell sequencing (PMID 30093597)
- HNRNPK: single-cell sequencing (PMID 30093597)
- HNRNPL (heterogeneous nuclear ribonucleoprotein L): single-cell sequencing (PMID 30093597)
- HNRNPM: single-cell sequencing (PMID 30093597)
- HNRNPR: single-cell sequencing (PMID 30093597)
- HNRNPU: single-cell sequencing (PMID 30093597)
- HNRNPUL1: single-cell sequencing (PMID 30093597)
- HOOK3: single-cell sequencing (PMID 30093597)
- HOPX: single-cell sequencing (PMID 30093597)
- HOXB-AS1: single-cell sequencing (PMID 30093597)
- HP1BP3: single-cell sequencing (PMID 30093597)
- HPGD: single-cell sequencing (PMID 30093597)
- HPN: single-cell sequencing (PMID 30093597)
- HPRT1: single-cell sequencing (PMID 30093597)
- HPS1: single-cell sequencing (PMID 30093597)
- HPS3: single-cell sequencing (PMID 30093597)
- HSD17B10: single-cell sequencing (PMID 30093597)
- HSD17B11: single-cell sequencing (PMID 30093597)
- HSD17B12: single-cell sequencing (PMID 30093597)
- HSD17B8: single-cell sequencing (PMID 30093597)
- HSF1: single-cell sequencing (PMID 30093597)
- HSH2D: single-cell sequencing (PMID 30093597)
- HSP90AA1: single-cell sequencing (PMID 30093597)
- HSP90AB1: single-cell sequencing (PMID 30093597)
- HSP90B1: single-cell sequencing (PMID 30093597)
- HSPA4: single-cell sequencing (PMID 30093597)
- HSPA5: single-cell sequencing (PMID 30093597)
- HSPA8: single-cell sequencing (PMID 30093597)
- HSPA9: single-cell sequencing (PMID 30093597)
- HSPBP1: single-cell sequencing (PMID 30093597)
- HSPD1: single-cell sequencing (PMID 30093597)
- HSPE1: single-cell sequencing (PMID 30093597)
- HSPG2: single-cell sequencing (PMID 30093597)
- HTATSF1: single-cell sequencing (PMID 30093597)
- HUNK: single-cell sequencing (PMID 30093597)
- HUS1: single-cell sequencing (PMID 30093597)
- HUWE1: single-cell sequencing (PMID 30093597)
- HVCN1: single-cell sequencing (PMID 30093597)
- HYCC2: single-cell sequencing (PMID 30093597)
- HYLS1: single-cell sequencing (PMID 30093597)
- HYPK: single-cell sequencing (PMID 30093597)
- IAH1: single-cell sequencing (PMID 30093597)
- IARS1: reported as IARS; single-cell sequencing (PMID 30093597)
- ICAM1: single-cell sequencing (PMID 30093597)
- ICAM2: single-cell sequencing (PMID 30093597)
- ICAM3: single-cell sequencing (PMID 30093597)
- ICE1: single-cell sequencing (PMID 30093597)
- ICE2: single-cell sequencing (PMID 30093597)
- ICOS: single-cell sequencing (PMID 30093597)
- ID2: single-cell sequencing (PMID 30093597)
- IDH2: single-cell sequencing (PMID 30093597)
- IDH3B: single-cell sequencing (PMID 30093597)
- IDH3G: single-cell sequencing (PMID 30093597)
- IDI1: single-cell sequencing (PMID 30093597)
- IDS: single-cell sequencing (PMID 30093597)
- IER2: single-cell sequencing (PMID 30093597)
- IER3IP1: single-cell sequencing (PMID 30093597)
- IER5: single-cell sequencing (PMID 30093597)
- IFFO2: single-cell sequencing (PMID 30093597)
- IFI16 (interferon gamma inducible protein 16): single-cell sequencing (PMID 30093597)
- IFI35: single-cell sequencing (PMID 30093597)
- IFI6: single-cell sequencing (PMID 30093597)
- IFIH1: single-cell sequencing (PMID 30093597)
- IFITM1: single-cell sequencing (PMID 30093597)
- IFITM2: single-cell sequencing (PMID 30093597)
- IFITM3: single-cell sequencing (PMID 30093597)
- IFNG (interferon gamma): single-cell sequencing (PMID 30093597)
- IFNG-AS1: single-cell sequencing (PMID 30093597)
- IFNGR1: single-cell sequencing (PMID 30093597)
- IFRD1: single-cell sequencing (PMID 30093597)
- IFT20: single-cell sequencing (PMID 30093597)
- IFT25: single-cell sequencing (PMID 30093597)
- IFT52: single-cell sequencing (PMID 30093597)
- IFT88: single-cell sequencing (PMID 30093597)
- IGBP1: single-cell sequencing (PMID 30093597)
- IGF2BP2 (insulin like growth factor 2 mRNA binding protein 2): single-cell sequencing (PMID 30093597)
- IGFBP6: single-cell sequencing (PMID 30093597)
- IGHMBP2: single-cell sequencing (PMID 30093597)
- IK: single-cell sequencing (PMID 30093597)
- IKBKE: single-cell sequencing (PMID 30093597)
- IKBKG: single-cell sequencing (PMID 30093597)
- IKZF1: single-cell sequencing (PMID 30093597)
- IKZF2: single-cell sequencing (PMID 30093597)
- IKZF3: single-cell sequencing (PMID 30093597)
- IL12RB1: single-cell sequencing (PMID 30093597)
- IL12RB2: single-cell sequencing (PMID 30093597)
- IL16: single-cell sequencing (PMID 30093597)
- IL17F: single-cell sequencing (PMID 30093597)
- IL18R1: single-cell sequencing (PMID 30093597)
- IL18RAP: single-cell sequencing (PMID 30093597)
- IL1R1: single-cell sequencing (PMID 30093597)
- IL21R: single-cell sequencing (PMID 30093597)
- IL21R-AS1: single-cell sequencing (PMID 30093597)
- IL23R: single-cell sequencing (PMID 30093597)
- IL26: single-cell sequencing (PMID 30093597)
- IL27RA: single-cell sequencing (PMID 30093597)
- IL2RA: single-cell sequencing (PMID 30093597)
- IL2RB (interleukin 2 receptor subunit beta): single-cell sequencing (PMID 30093597)
- IL2RG (interleukin 2 receptor subunit gamma): single-cell sequencing (PMID 30093597)
- IL32: single-cell sequencing (PMID 30093597)
- IL33R: single-cell sequencing (PMID 30093597)
- IL4I1: single-cell sequencing (PMID 30093597)
- IL4R: single-cell sequencing (PMID 30093597)
- IL7R: single-cell sequencing (PMID 30093597)
- IL9R: single-cell sequencing (PMID 30093597)
- ILF2: single-cell sequencing (PMID 30093597)
- ILF3: single-cell sequencing (PMID 30093597)
- ILK: single-cell sequencing (PMID 30093597)
- ILKAP: single-cell sequencing (PMID 30093597)
- IMMP1L: single-cell sequencing (PMID 30093597)
- IMMT: single-cell sequencing (PMID 30093597)
- IMP3: single-cell sequencing (PMID 30093597)
- IMP4: single-cell sequencing (PMID 30093597)
- IMPA1: single-cell sequencing (PMID 30093597)
- IMPDH2: single-cell sequencing (PMID 30093597)
- ING3: single-cell sequencing (PMID 30093597)
- ING4: single-cell sequencing (PMID 30093597)
- INO80B: single-cell sequencing (PMID 30093597)
- INO80D: single-cell sequencing (PMID 30093597)
- INO80E: single-cell sequencing (PMID 30093597)
- INPP1: single-cell sequencing (PMID 30093597)
- INPP4A: single-cell sequencing (PMID 30093597)
- INPP5B (inositol polyphosphate-5-phosphatase B): single-cell sequencing (PMID 30093597)
- INPP5D: single-cell sequencing (PMID 30093597)
- INPP5K: single-cell sequencing (PMID 30093597)
- INSIG1: single-cell sequencing (PMID 30093597)
- INTS10: single-cell sequencing (PMID 30093597)
- INTS11: reported as CPSF3L; single-cell sequencing (PMID 30093597)
- INTS13: reported as ASUN; single-cell sequencing (PMID 30093597)
- INTS14: reported as VWA9; single-cell sequencing (PMID 30093597)
- INTS4: single-cell sequencing (PMID 30093597)
- INTS6: single-cell sequencing (PMID 30093597)
- INTS7: single-cell sequencing (PMID 30093597)
- INTS9: single-cell sequencing (PMID 30093597)
- IP6K1: single-cell sequencing (PMID 30093597)
- IP6K2: single-cell sequencing (PMID 30093597)
- IPCEF1: single-cell sequencing (PMID 30093597)
- IPO5: single-cell sequencing (PMID 30093597)
- IQGAP1: single-cell sequencing (PMID 30093597)
- IQGAP2: single-cell sequencing (PMID 30093597)
- IRAG2: reported as LRMP; single-cell sequencing (PMID 30093597)
- IREB2: single-cell sequencing (PMID 30093597)
- IRF1: single-cell sequencing (PMID 30093597)
- IRF2: single-cell sequencing (PMID 30093597)
- IRF2BPL: single-cell sequencing (PMID 30093597)
- IRF3: single-cell sequencing (PMID 30093597)
- IRF4: single-cell sequencing (PMID 30093597)
- IRF7: single-cell sequencing (PMID 30093597)
- IRF8 (interferon regulatory factor 8): single-cell sequencing (PMID 30093597)
- IRS2: single-cell sequencing (PMID 30093597)
- ISCA1: single-cell sequencing (PMID 30093597)
- ISCU: single-cell sequencing (PMID 30093597)
- ISG15: single-cell sequencing (PMID 30093597)
- ISG20: single-cell sequencing (PMID 30093597)
- ISG20L2: single-cell sequencing (PMID 30093597)
- ISOC1: single-cell sequencing (PMID 30093597)
- IST1: single-cell sequencing (PMID 30093597)
- ISY1: single-cell sequencing (PMID 30093597)
- ITCH: single-cell sequencing (PMID 30093597)
- ITCH-AS1: single-cell sequencing (PMID 30093597)
- ITFG1: single-cell sequencing (PMID 30093597)
- ITGA4: single-cell sequencing (PMID 30093597)
- ITGAE: single-cell sequencing (PMID 30093597)
- ITGAL: single-cell sequencing (PMID 30093597)
- ITGAM: single-cell sequencing (PMID 30093597)
- ITGB1: single-cell sequencing (PMID 30093597)
- ITGB1BP1: single-cell sequencing (PMID 30093597)
- ITGB2: single-cell sequencing (PMID 30093597)
- ITGB2-AS1: single-cell sequencing (PMID 30093597)
- ITGB3BP: single-cell sequencing (PMID 30093597)
- ITGB7: single-cell sequencing (PMID 30093597)
- ITIH5: single-cell sequencing (PMID 30093597)
- ITK: single-cell sequencing (PMID 30093597)
- ITM2A: single-cell sequencing (PMID 30093597)
- ITM2B: single-cell sequencing (PMID 30093597)
- ITM2C: single-cell sequencing (PMID 30093597)
- ITPA: single-cell sequencing (PMID 30093597)
- ITPK1: single-cell sequencing (PMID 30093597)
- ITPRIP: single-cell sequencing (PMID 30093597)
- ITSN2: single-cell sequencing (PMID 30093597)
- IVNS1ABP: single-cell sequencing (PMID 30093597)
- IWS1: single-cell sequencing (PMID 30093597)
- JADE1: single-cell sequencing (PMID 30093597)
- JADE2: single-cell sequencing (PMID 30093597)
- JAG1: single-cell sequencing (PMID 30093597)
- JAGN1: single-cell sequencing (PMID 30093597)
- JAK1: single-cell sequencing (PMID 30093597)
- JAK3: single-cell sequencing (PMID 30093597)
- JARID2: single-cell sequencing (PMID 30093597)
- JAZF1 (JAZF zinc finger 1): single-cell sequencing (PMID 30093597)
- JMJD1C: single-cell sequencing (PMID 30093597)
- JMJD6: single-cell sequencing (PMID 30093597)
- JMJD7-PLA2G4B: single-cell sequencing (PMID 30093597)
- JMY: single-cell sequencing (PMID 30093597)
- JOSD1: single-cell sequencing (PMID 30093597)
- JOSD2 (Josephin domain containing 2): single-cell sequencing (PMID 30093597)
- JPT1: reported as HN1; single-cell sequencing (PMID 30093597)
- JTB: single-cell sequencing (PMID 30093597)
- JUN: single-cell sequencing (PMID 30093597)
- JUNB: single-cell sequencing (PMID 30093597)
- JUND: single-cell sequencing (PMID 30093597)
- KANK3: single-cell sequencing (PMID 30093597)
- KANSL1: single-cell sequencing (PMID 30093597)
- KANSL2: single-cell sequencing (PMID 30093597)
- KARS1: reported as KARS; single-cell sequencing (PMID 30093597)
- KAT2B: single-cell sequencing (PMID 30093597)
- KAT5: single-cell sequencing (PMID 30093597)
- KAT6A: single-cell sequencing (PMID 30093597)
- KAT6B: single-cell sequencing (PMID 30093597)
- KBTBD2: single-cell sequencing (PMID 30093597)
- KCNAB2: single-cell sequencing (PMID 30093597)
- KCNIP4: single-cell sequencing (PMID 30093597)
- KCNQ5: single-cell sequencing (PMID 30093597)
- KCTD10 (potassium channel tetramerization domain containing 10): single-cell sequencing (PMID 30093597)
- KCTD17: single-cell sequencing (PMID 30093597)
- KCTD19: single-cell sequencing (PMID 30093597)
- KCTD5: single-cell sequencing (PMID 30093597)
- KCTD9: single-cell sequencing (PMID 30093597)
- KDELR1: single-cell sequencing (PMID 30093597)
- KDELR2: single-cell sequencing (PMID 30093597)
- KDM1A: single-cell sequencing (PMID 30093597)
- KDM2A: single-cell sequencing (PMID 30093597)
- KDM4B (lysine demethylase 4B): single-cell sequencing (PMID 30093597)
- KDM4C: single-cell sequencing (PMID 30093597)
- KDM5A: single-cell sequencing (PMID 30093597)
- KDM5C: single-cell sequencing (PMID 30093597)
- KDM5D: single-cell sequencing (PMID 30093597)
- KDM6A: single-cell sequencing (PMID 30093597)
- KDM6B: single-cell sequencing (PMID 30093597)
- KDM7A: single-cell sequencing (PMID 30093597)
- KDSR: single-cell sequencing (PMID 30093597)
- KEAP1: single-cell sequencing (PMID 30093597)
- KGD4: single-cell sequencing (PMID 30093597)
- KHDC4: reported as KIAA0907; single-cell sequencing (PMID 30093597)
- KHDRBS1 (KH RNA binding domain containing, signal transduction associated 1): single-cell sequencing (PMID 30093597)
- KIAA0586: single-cell sequencing (PMID 30093597)
- KIAA1143: single-cell sequencing (PMID 30093597)
- KIAA1328: single-cell sequencing (PMID 30093597)
- KIF11: single-cell sequencing (PMID 30093597)
- KIF19: single-cell sequencing (PMID 30093597)
- KIF21B: single-cell sequencing (PMID 30093597)
- KIF2A: single-cell sequencing (PMID 30093597)
- KIF5B: single-cell sequencing (PMID 30093597)
- KIFAP3: single-cell sequencing (PMID 30093597)
- KIFC1 (kinesin family member C1): single-cell sequencing (PMID 30093597)
- KIR2DL1: single-cell sequencing (PMID 30093597)
- KIR2DL3: single-cell sequencing (PMID 30093597)
- KIR2DL4: single-cell sequencing (PMID 30093597)
- KIR3DL1: single-cell sequencing (PMID 30093597)
- KIR3DL3: single-cell sequencing (PMID 30093597)
- KIT (KIT proto-oncogene, receptor tyrosine kinase): single-cell sequencing (PMID 30093597)
- KLF10 (KLF transcription factor 10): single-cell sequencing (PMID 30093597)
- KLF12: single-cell sequencing (PMID 30093597)
- KLF13: single-cell sequencing (PMID 30093597)
- KLF3: single-cell sequencing (PMID 30093597)
- KLF6: single-cell sequencing (PMID 30093597)
- KLHDC2: single-cell sequencing (PMID 30093597)
- KLHDC3: single-cell sequencing (PMID 30093597)
- KLHDC4: single-cell sequencing (PMID 30093597)
- KLHL20: single-cell sequencing (PMID 30093597)
- KLHL24: single-cell sequencing (PMID 30093597)
- KLHL28: single-cell sequencing (PMID 30093597)
- KLHL36: single-cell sequencing (PMID 30093597)
- KLHL6 (kelch like family member 6): single-cell sequencing (PMID 30093597)
- KLRB1 (killer cell lectin like receptor B1): single-cell sequencing (PMID 30093597)
- KLRC1: single-cell sequencing (PMID 30093597)
- KLRC2: single-cell sequencing (PMID 30093597)
- KLRC3: single-cell sequencing (PMID 30093597)
- KLRC4: single-cell sequencing (PMID 30093597)
- KLRD1 (killer cell lectin like receptor D1): experiment (PMID 30093597); single-cell sequencing (PMID 30093597)
- KLRF1: single-cell sequencing (PMID 30093597)
- KLRG1: single-cell sequencing (PMID 30093597)
- KLRK1: single-cell sequencing (PMID 30093597)
- KMT2A: single-cell sequencing (PMID 30093597)
- KMT2C: single-cell sequencing (PMID 30093597)
- KMT2E: single-cell sequencing (PMID 30093597)
- KMT5C: single-cell sequencing (PMID 30093597)
- KPNA2: single-cell sequencing (PMID 30093597)
- KPNA3: single-cell sequencing (PMID 30093597)
- KPNA4: single-cell sequencing (PMID 30093597)
- KPNB1: single-cell sequencing (PMID 30093597)
- KPTN: single-cell sequencing (PMID 30093597)
- KRI1: single-cell sequencing (PMID 30093597)
- KRIT1 (KRIT1 ankyrin repeat containing): single-cell sequencing (PMID 30093597)
- KRR1: single-cell sequencing (PMID 30093597)
- KRT10: single-cell sequencing (PMID 30093597)
- KRT10-AS1: reported as TMEM99; single-cell sequencing (PMID 30093597)
- KRT2: single-cell sequencing (PMID 30093597)
- KRT23: single-cell sequencing (PMID 30093597)
- KRT72 (keratin 72): single-cell sequencing (PMID 30093597)
- KRT73: single-cell sequencing (PMID 30093597)
- KRT81: single-cell sequencing (PMID 30093597)
- KRT86 (keratin 86): single-cell sequencing (PMID 30093597)
- KRTCAP2: single-cell sequencing (PMID 30093597)
- KTN1: single-cell sequencing (PMID 30093597)
- KXD1: single-cell sequencing (PMID 30093597)
- LACTB: single-cell sequencing (PMID 30093597)
- LAGE3: single-cell sequencing (PMID 30093597)
- LAIR2: single-cell sequencing (PMID 30093597)
- LAMP1: single-cell sequencing (PMID 30093597)
- LAMTOR1: single-cell sequencing (PMID 30093597)
- LAMTOR2: single-cell sequencing (PMID 30093597)
- LAMTOR4: single-cell sequencing (PMID 30093597)
- LAMTOR5: single-cell sequencing (PMID 30093597)
- LANCL2: single-cell sequencing (PMID 30093597)
- LAPTM4A: single-cell sequencing (PMID 30093597)
- LAPTM5: single-cell sequencing (PMID 30093597)
- LARP7: single-cell sequencing (PMID 30093597)
- LARS1: reported as LARS; single-cell sequencing (PMID 30093597)
- LAS1L: single-cell sequencing (PMID 30093597)
- LASP1: single-cell sequencing (PMID 30093597)
- LASP1NB: single-cell sequencing (PMID 30093597)
- LAT: single-cell sequencing (PMID 30093597)
- LAT2: single-cell sequencing (PMID 30093597)
- LATS2-AS1: single-cell sequencing (PMID 30093597)
- LAX1: single-cell sequencing (PMID 30093597)
- LBH: single-cell sequencing (PMID 30093597)
- LBR: single-cell sequencing (PMID 30093597)
- LCK: single-cell sequencing (PMID 30093597)
- LCP1: single-cell sequencing (PMID 30093597)
- LDB2: single-cell sequencing (PMID 30093597)
- LDHA: single-cell sequencing (PMID 30093597)
- LDHB: single-cell sequencing (PMID 30093597)
- LDOC1 (LDOC1 regulator of NFKB signaling): reported as MAR7; single-cell sequencing (PMID 30093597)
- LEF1: single-cell sequencing (PMID 30093597)
- LENG1: single-cell sequencing (PMID 30093597)
- LEO1: single-cell sequencing (PMID 30093597)
- LEPROTL1: single-cell sequencing (PMID 30093597)
- LETMD1: single-cell sequencing (PMID 30093597)
- LGALS1: single-cell sequencing (PMID 30093597)
- LIAS: single-cell sequencing (PMID 30093597)
- LIF: single-cell sequencing (PMID 30093597)
- LIG3: single-cell sequencing (PMID 30093597)
- LIMD2: single-cell sequencing (PMID 30093597)
- LIN52: single-cell sequencing (PMID 30093597)
- LINC-PINT: single-cell sequencing (PMID 30093597)
- LINC00299: single-cell sequencing (PMID 30093597)
- LINC00426: single-cell sequencing (PMID 30093597)
- LINC00539: single-cell sequencing (PMID 30093597)
- LINC00623 (long independently transcribed non-coding RNA 623): single-cell sequencing (PMID 30093597)
- LINC00649: single-cell sequencing (PMID 30093597)
- LINC00665: single-cell sequencing (PMID 30093597)
- LINC00861: single-cell sequencing (PMID 30093597)
- LINC00869: single-cell sequencing (PMID 30093597)
- LINC01116: single-cell sequencing (PMID 30093597)
- LINC01138: single-cell sequencing (PMID 30093597)
- LINC01588: single-cell sequencing (PMID 30093597)
- LINC01597: single-cell sequencing (PMID 30093597)
- LINC02763 (long independently transcribed non-coding RNA 2763): single-cell sequencing (PMID 30093597)
- LINC02899: reported as C5orf17; single-cell sequencing (PMID 30093597)
- LINC03138: single-cell sequencing (PMID 30093597)
- LINGO2: single-cell sequencing (PMID 30093597)
- LINGO4: single-cell sequencing (PMID 30093597)
- LINS1: single-cell sequencing (PMID 30093597)
- LITAF: single-cell sequencing (PMID 30093597)
- LITATS1: reported as LINC01137; single-cell sequencing (PMID 30093597)
- LLGL2: single-cell sequencing (PMID 30093597)
- LLPH: single-cell sequencing (PMID 30093597)
- LMAN2: single-cell sequencing (PMID 30093597)
- LMBR1L (limb development membrane protein 1 like): single-cell sequencing (PMID 30093597)
- LMBRD1: single-cell sequencing (PMID 30093597)
- LMF2 (lipase maturation factor 2): single-cell sequencing (PMID 30093597)
- LMNA: single-cell sequencing (PMID 30093597)
- LMNB1 (lamin B1): single-cell sequencing (PMID 30093597)
- LMNTD1: single-cell sequencing (PMID 30093597)
- LMOD3: single-cell sequencing (PMID 30093597)
- LNPEP: single-cell sequencing (PMID 30093597)
- LONP2: single-cell sequencing (PMID 30093597)
- LPCAT1: single-cell sequencing (PMID 30093597)
- LPCAT4: single-cell sequencing (PMID 30093597)
- LPIN1: single-cell sequencing (PMID 30093597)
- LPIN2: single-cell sequencing (PMID 30093597)
- LPP-AS2: single-cell sequencing (PMID 30093597)
- LPXN: single-cell sequencing (PMID 30093597)
- LRBA: single-cell sequencing (PMID 30093597)
- LRCH4: single-cell sequencing (PMID 30093597)
- LRP10: single-cell sequencing (PMID 30093597)
- LRPAP1: single-cell sequencing (PMID 30093597)
- LRPPRC: single-cell sequencing (PMID 30093597)
- LRRC40 (leucine rich repeat containing 40): single-cell sequencing (PMID 30093597)
- LRRC43: single-cell sequencing (PMID 30093597)
- LRRC45: single-cell sequencing (PMID 30093597)
- LRRC47: single-cell sequencing (PMID 30093597)
- LRRC59: single-cell sequencing (PMID 30093597)
- LRRC75A: single-cell sequencing (PMID 30093597)
- LRRFIP1: single-cell sequencing (PMID 30093597)
- LRWD1: single-cell sequencing (PMID 30093597)
- LSM1: single-cell sequencing (PMID 30093597)
- LSM14A: single-cell sequencing (PMID 30093597)
- LSM2: single-cell sequencing (PMID 30093597)
- LSM3: single-cell sequencing (PMID 30093597)
- LSM4: single-cell sequencing (PMID 30093597)
- LSM5 (LSM5 homolog, U6 small nuclear RNA and mRNA degradation associated): single-cell sequencing (PMID 30093597)
- LSM6: single-cell sequencing (PMID 30093597)
- LSM7: single-cell sequencing (PMID 30093597)
- LSM8: single-cell sequencing (PMID 30093597)
- LSP1: single-cell sequencing (PMID 30093597)
- LTA: single-cell sequencing (PMID 30093597)
- LTAP1: single-cell sequencing (PMID 30093597)
- LTB: single-cell sequencing (PMID 30093597)
- LTB4R: single-cell sequencing (PMID 30093597)
- LTN1: single-cell sequencing (PMID 30093597)
- LTV1: single-cell sequencing (PMID 30093597)
- LUC7L: single-cell sequencing (PMID 30093597)
- LUC7L2: single-cell sequencing (PMID 30093597)
- LUC7L3: single-cell sequencing (PMID 30093597)
- LUM (lumican): single-cell sequencing (PMID 30093597)
- LUZP1: single-cell sequencing (PMID 30093597)
- LY6E (lymphocyte antigen 6 family member E): single-cell sequencing (PMID 30093597)
- LY9: single-cell sequencing (PMID 30093597)
- LYAR: single-cell sequencing (PMID 30093597)
- LYPLA1: single-cell sequencing (PMID 30093597)
- LYPLA2: single-cell sequencing (PMID 30093597)
- LYRM1: single-cell sequencing (PMID 30093597)
- LYRM2: single-cell sequencing (PMID 30093597)
- LYRM7: single-cell sequencing (PMID 30093597)
- LYSMD2: single-cell sequencing (PMID 30093597)
- LYSMD3 (LysM domain containing 3): single-cell sequencing (PMID 30093597)
- LYST: single-cell sequencing (PMID 30093597)

Cell type: Natural killer T (NKT) cell, Fetal kidney
Cell Ontology: CL:0000623
Papers: Single-cell transcriptomes from human kidneys reveal the cellular identity of renal tumors. Science (New York, N.Y.) 2018 (PMID 30093597)
